# positive regulation of protein sumoylation

Organism: Sus scrofa
Source: Gene Ontology annotations
Aspect: biological process
Evidence codes: IEA electronic annotation

Any process that activates or increases the frequency, rate or extent of the addition of SUMO groups to a protein.

Genes annotated directly: involved in, IEA (6):
ARNT MUL1 PIAS1 PIAS3 PIAS4 RWDD3

Identifier: GO:0033235
Synonyms: positive regulation of sumoylation
Parent terms: is a regulation of protein sumoylation; is a positive regulation of protein modification by small protein conjugation or removal
Regulates: positively regulates protein sumoylation
